Organism: Canis lupus familiaris
Source: Gene Ontology annotations
Aspect: molecular function
Evidence codes: IEA electronic annotation

Genes annotated directly (3):
- LOC119879134 (diphosphoinositol polyphosphate phosphohydrolase 3-beta): enables, IEA
- NUDT3 (nudix hydrolase 3): enables, IEA
- NUDT4 (nudix hydrolase 4): enables, IEA

GO term: endopolyphosphatase activity
Catalysis of the reaction: polyphosphate + n H2O = (n+1) oligophosphate. The product contains 4 or 5 phosphate residues.
Identifier: GO:0000298
Parent terms: is a pyrophosphatase activity
